normal growth on acidic medium
Schizosaccharomyces pombe, PomBase single-locus phenotype annotations

A phenotype in which vegetative cell population growth is normal (i.e. indistinguishable from wild type) in a medium that is more acidic than standard fission yeast media (about 5.8).

Identifier: FYPO:0001835
Synonyms: normal cell population growth on acidic medium; normal vegetative cell population growth on acidic medium
Parent terms: is a normal vegetative cell population growth

Genes whose perturbation gives this phenotype (1):
- pma2 (P3-type proton ATPase Pma2): pma2delta (deletion, cell growth assay) PMID:1833395
